Organism: Homo sapiens
Source: Harmonizome dataset DisGeNET Gene-Disease Associations
Set type: disease
Association: gene-disease associations curated from genetic association studies
Measurement: genetic association by data aggregation from genome-wide association and other genetic association studies

Genes (148):
AAAS, ABCB6, ACTB, ACTG1, ADNP, AHI1, ALG2, ALG3, ALX3, ANK1, ARL13B, ARL3, ARMC9, ATP6V1A, B3GALNT2, B3GLCT, B3GNT1, B9D1, BCOR, BMP4, C12orf57, CC2D2A, CCDC22, CDON, CENPF,
CEP104, CEP120, CEP290, CEP41, CHD7, CHN1, COL25A1, COL4A1, COX7B, CPLANE1, CRIPTO, CRPPA, CRYAA, CRYBA4, CRYBB1, CRYBB2, CRYGC, CRYGD, CSPP1, DACT1, DAG1, DHCR7, DISP1, DLL1, ERF,
FGF3, FGF8, FGFR1, FGFR2, FKRP, FKTN, FLI1, FLNA, FOXH1, FZD5, GAS1, GDF3, GJA8, GLI2, GMPPA, GNAQ, HCCS, HRAS, HYLS1, IGBP1, INPP5E, KATNIP, KIAA0586, KIFBP, KRAS,
LARGE1, LETM1, LRP2, MAF, MAFB, MBTPS2, MKS1, MMP14, MMP2, MPDZ, NAA10, NDUFB11, NELFA, NODAL, NOTCH2, NOTCH3, NPHP1, NRAS, NSD2, PAX6, PIBF1, PNPLA6, POGZ, POLR1C, POLR1D,
POMGNT1, POMGNT2, POMK, POMT1, POMT2, PORCN, PTCH1, PTCH2, RB1, RBP4, ROR1, RPGRIP1L, RSPO2, RXYLT1, SALL1, SALL2, SALL4, SEMA3E, SHH, SIN3A, SIX3, SMCHD1, SMO, SOX2, SRD5A3,
SUFU, TBX22, TCOF1, TCTN1, TCTN2, TENM3, TFAP2A, TGIF1, TMEM138, TMEM216, TMEM231, TMEM237, TMEM67, TRAPPC11, TSC1, TSC2, VPS13B, WASHC5, WNT3, YAP1, ZEB2, ZIC2, ZNF423

Gene set: Congenital Coloboma Of Iris
Link: https://www.disgenet.org/browser/0/1/0/C0266551
